gnd KO iModulon
Escherichia coli K-12 MG1655, iModulonDB, dataset precise815

Category: Carbon Metabolism
Method: independent component analysis of an RNA expression compendium
Expression variance explained: 0.04%

Member genes:
- sgrT (b4662): putative inhibitor of the PtsG glucose transporter [Energy production and conversion]
- gnd (b2029): 6-phosphogluconate dehydrogenase, decarboxylating [Nucleotide transport and metabolism]
